Relations of Homo sapiens PHF24 in curated interaction databases, through Pathway Commons

PHF24 interacts with GNAI3 (IntAct/BioGRID) [PMID 32296183]; PFDN5 (IntAct/BioGRID) [PMID 32296183]; PPP1R18 (IntAct/BioGRID) [PMID 30021884]; THBD (IntAct/BioGRID) [PMID 32296183]; TRIM35 (IntAct/BioGRID) [PMID 32296183]; ZNF552 (IntAct/BioGRID) [PMID 32296183].